Organism: Drosophila melanogaster
Source: TransmiR v3, ChIP-seq

Level 1: binding at a predicted promoter (163):
dme-mir-12, dme-mir-275, dme-mir-14, dme-mir-318, dme-mir-4955, dme-mir-iab-4, dme-mir-11182, dme-mir-954, dme-mir-4970, dme-mir-4987, dme-mir-2501, dme-mir-125, dme-mir-100, dme-mir-988, dme-mir-994, dme-mir-317, dme-mir-9b, dme-mir-4918, dme-mir-4913, dme-mir-278, dme-mir-9370, dme-mir-279, dme-mir-9380, dme-mir-982, dme-mir-4968,
dme-mir-31a, dme-mir-4943, dme-mir-10404, dme-mir-11, dme-mir-1016, dme-mir-9371, dme-mir-4971, dme-mir-277, dme-mir-1006, dme-mir-193, dme-mir-315, dme-mir-311, dme-mir-995, dme-mir-9c, dme-mir-375, dme-mir-1001, dme-mir-4958, dme-mir-305, dme-mir-2493, dme-mir-2500, dme-mir-2a-2, dme-mir-4977, dme-mir-2498, dme-mir-4949, dme-mir-3643,
dme-mir-303, dme-mir-1013, dme-mir-2b-2, dme-mir-281-2, dme-mir-4978, dme-mir-4945, dme-mir-4964, dme-mir-8, dme-mir-304, dme-mir-308, dme-mir-1003, dme-mir-9377, dme-mir-92a, dme-mir-306, dme-mir-92b, dme-mir-4914, dme-mir-4940, dme-mir-2495, dme-mir-999, dme-mir-967, dme-mir-9375, dme-mir-4957, dme-mir-4954, dme-mir-9385, dme-mir-4953,
dme-mir-2282, dme-mir-991, dme-mir-4960, dme-mir-997, dme-mir-1010, dme-mir-4981, dme-mir-190, dme-mir-9382, dme-mir-1000, dme-mir-33, dme-mir-10, dme-mir-4972, dme-mir-992, dme-mir-4962, dme-mir-79, dme-mir-3642, dme-mir-4951, dme-mir-9374, dme-mir-34, dme-mir-998, dme-mir-4961, dme-mir-4985, dme-mir-2491, dme-mir-9383, dme-mir-280,
dme-mir-4975, dme-mir-4956, dme-mir-4984, dme-mir-4948, dme-let-7, dme-mir-9388, dme-mir-7, dme-mir-4915, dme-mir-4911, dme-mir-3644, dme-mir-263a, dme-mir-184, dme-mir-31b, dme-mir-4942, dme-mir-4944, dme-mir-4910, dme-mir-965, dme-bantam, dme-mir-310, dme-mir-970, dme-mir-307a, dme-mir-996, dme-mir-3645, dme-mir-1009, dme-mir-9384,
dme-mir-4974, dme-mir-2496, dme-mir-4941, dme-mir-282, dme-mir-4946, dme-mir-2494, dme-mir-2489, dme-mir-1012, dme-mir-4969, dme-mir-4959, dme-mir-13b-2, dme-mir-2492, dme-mir-312, dme-mir-87, dme-mir-4967, dme-mir-9379, dme-mir-4912, dme-mir-313, dme-mir-2281, dme-mir-2497, dme-mir-4919, dme-mir-2b-1, dme-mir-1015, dme-mir-966, dme-mir-iab-8,
dme-mir-1005, dme-mir-4980, dme-mir-2283, dme-mir-2a-1, dme-mir-4965, dme-mir-283, dme-mir-276a, dme-mir-281-1, dme-mir-2279, dme-mir-9372, dme-mir-4983, dme-mir-3641, dme-mir-980

Transcription factor: yki (yorkie)
